# MP:0003116 rickets

Organism: Mus musculus
Source: Enrichr library MGI Mammalian Phenotype 2017
Set type: genes associated with a phenotype

Genes (9):
Rgn, Vdr, Cyp27b1, Casr, Snx10, Phex, GULOP, Sik3, Dmp1
